Disease: VEXAS syndrome
Species: Saccharomyces cerevisiae S288C
Database: Alliance of Genome Resources disease annotations
Description: A syndrome that is characterized by blood clots in veins, recurrent fevers, pulmonary abnormalities and vacuoles in myeloid cells and that has material basis in mutation in the UBA1 gene on chromosome Xp11.
Identifier: DOID:0080828
Synonyms: vacuoles, E1 enzyme, X-linked, autoinflammatory and somatic syndrome; VEXAS
Parent terms: is a X-linked monogenic disease; is a syndrome; is a autoimmune disease
Evidence codes: IEA electronic annotation

Associated genes (1):
- UBA1 (E1 ubiquitin-activating protein UBA1): implicated via orthology, IEA based on UBA1 (Hsa)
